B.arp
Caenorhabditis elegans, Alliance of Genome Resources curated wild-type expression

post-embryonic cell of pedigree B.arp

Identifier: WBbt:0007068
Parent terms: is a post-embryonic cell

Genes expressed here (1):
- lin-29 (C2H2-type domain-containing protein;Zinc finger transcription factor lin-29): (Nematoda Life Stage, immunohistochemistry) PMID:9986728
